# TG(18:1(11Z)/22:4(7Z,10Z,13Z,16Z)/20:4(5Z,8Z,11Z,14Z))

Organism: Homo sapiens
Source: Harmonizome dataset HMDB Metabolites of Enzymes
Set type: metabolite
Association: protein-metabolite associations by manual literature curation
Measurement: association by literature curation

Genes (34):
LIPG, LIPF, SLC27A1, PLB1, CD36, LIPA, MTTP, MOGAT1, LPL, LIPC, P4HB, MOGAT3, CPT1B, APOA4, DGAT2, MGLL, CPT2, APOA5, CPT1A, APOC3, PNPLA3, CES1, PNLIP, APOE, CETP,
PNLIPRP1, CEL, MOGAT2, APOB, LIPE, APOA1, PNLIPRP2, PNPLA4, DGAT1

Link: http://www.hmdb.ca/metabolites/HMDB49523
